# NONHSAG004520

Organism: Homo sapiens
Source: miEAA, NPInter mature

microRNAs (15):
- hsa-miR-127-5p
- hsa-miR-15b-5p
- hsa-miR-195-3p
- hsa-miR-199a-5p
- hsa-miR-199b-5p
- hsa-miR-219a-5p
- hsa-miR-223-3p
- hsa-miR-224-5p
- hsa-miR-326
- hsa-miR-330-3p
- hsa-miR-331-3p
- hsa-miR-338-3p
- hsa-miR-362-5p
- hsa-miR-497-3p
- hsa-miR-500b-5p
